GO term: homologous recombination
Species: Gallus gallus
Database: Gene Ontology annotations
Description: A DNA recombination process that results in the exchange of an equal amount of genetic material between highly homologous DNA molecules.
Identifier: GO:0035825
Synonyms: interchromosomal DNA recombination; interstrand DNA recombination
Parent terms: is a DNA recombination
Child terms with annotated genes: gene conversion (2); reciprocal homologous recombination (39)
Aspect: biological process
Evidence codes: IEA electronic annotation

Genes annotated directly (3):
- FANCM (Fanconi anemia complementation group M): involved in, IEA
- HDAC10 (histone deacetylase 10): involved in, IEA
- RAD54B (RAD54 homolog B (S. cerevisiae)): involved in, IEA

Further genes annotated to more specific terms (38):
- A0A8V0XL70
- A0A8V0XNL9
- A0A8V1A9M9
- BRCA2 (BRCA2, DNA repair associated)
- BRIP1 (BRCA1 interacting protein C-terminal helicase 1)
- C1orf146 (C1orf146 homolog)
- CENPS (centromere protein S)
- CENPX (centromere protein X)
- CNTD1 (cyclin N-terminal domain containing 1)
- DMC1 (DNA meiotic recombinase 1)
- EME1 (essential meiotic structure-specific endonuclease 1)
- EME2 (essential meiotic structure-specific endonuclease subunit 2)
- ERCC4 (ERCC excision repair 4, endonuclease catalytic subunit)
- FANCD2 (Fanconi anemia complementation group D2)
- FIGNL1 (fidgetin like 1)
- FIRRM (FIGNL1 interacting regulator of recombination and mitosis)
- HSF2BP (heat shock transcription factor 2 binding protein)
- MND1 (meiotic nuclear divisions 1)
- NAIF1 (nuclear apoptosis inducing factor 1)
- PSMC3IP (PSMC3 interacting protein)
- RAD51 (RAD51 recombinase)
- RAD51C (RAD51 paralog C)
- RAD51D (RAD51 paralog D)
- RAD54L (RAD54-like (S. cerevisiae))
- REV1 (REV1, DNA directed polymerase)
- RMI1 (RecQ mediated genome instability 1)
- RNF212 (ring finger protein 212)
- SGF29 (SAGA complex associated factor 29)
- SHOC1 (shortage in chiasmata 1)
- SLX4 (SLX4 structure-specific endonuclease subunit homolog)
- SNRNP200 (small nuclear ribonucleoprotein U5 subunit 200)
- SPO11 (SPO11, initiator of meiotic double stranded breaks)
- SYCE3 (synaptonemal complex central element protein 3)
- SYCP1 (synaptonemal complex protein 1)
- TEX11 (testis expressed 11)
- TOP2A (topoisomerase (DNA) II alpha)
- TOP2B (topoisomerase (DNA) II beta)
- TRIP13 (thyroid hormone receptor interactor 13)
